ZSCAN21 (zinc finger and SCAN domain containing 21)
Homo sapiens, ChEA3 tissue library, skin

Content: genes co-expressed with the factor in samples of this tissue

Co-expressed genes (300):
RP11-344N17.2, RP11-359P18.2, RP11-568G11.5, RP11-136C24.1, TM4SF19-DYNLT2B, RP11-240E2.2, GOLGA8F, RP11-231N9.1, RPL7L1P5, RP11-927P21.7, HMGN2P22, SLC25A5P2, RP11-331N16.1, CCNG1P1, HSF2BP, RPLP1P13, TBCC, ENO1P1, TPI1P1, ST20-MTHFS, MRPL18, EIF3I, ZNF229, RP11-275F13.3, NSMCE1,
RP11-109N23.6, MRPS18B, ADSL, RP11-114H24.2, SNU13, NOP16, SAP18, RPL15P3, PRDX1, NDUFB4P5, BEX3, RPLP0P7, AC073069.2, MRPS14, NBDY, PUDP, HMG20A, HMGCL, EIF2B3, TPI1, RP11-403D15.1, SARNP, ADCK1, AC008850.3, TMEM60,
ANXA2, WWP1P1, RP11-500M8.7, TMEM242, MRPS10, ERI3, CTA-331F8.1, EXOSC1, ECI2, SDHAF4, ATP5PO, RP11-526D8.11, BNIP1, NDUFB8, NDUFB9, TOMM5, DPCD, AKR1B1P6, MED27, SVBP, KEL, TRIM68, SDHB, MRPL27, GPN1,
ATP5MC2, AAAS, MTCH2, UPF3AP1, MCRS1, MRPS11, RP4-718P11.1, RPL23AP7, LYSET, RAE1, BMS1P21, PSMB1, SRPRB, SLC25A5, PEX19, SMIM26, LSM1, SSBP1, PSMD11, TYW2, RP11-959F10.5, CTD-2619J13.1, MRPL13, MTHFD2P5, CUEDC2,
GOLGA8G, DGUOK, VDAC3, PPIL1, NDUFAF3, HTATIP2, RP11-244H18.4, PSMC4, PSMA1, UBE2L3, FAHD2A, RP11-480I12.9, COA4, MRPL43, EXOSC5, PSMA2, MRPL16, ESD, MRPL2, TRAPPC2L, NUP37, APEX2, RANGRF, EIF3D, DAD1,
PDCD2L, RPP40, UBB, NTMT1, DERA, PSMA4, RNF113A, LMAN2L, GTF3C6, NHEJ1, PSMD13, SSR2, SPCS2, CTD-2552B11.3, ZNF616, TMEM256, NDUFA7, RP11-55J15.2, COMMD3-BMI1, VPS25, MNAT1, RP11-1036F1.1, BACC1, MDH1, SOD1,
GS1-164F24.1, FAM32A, RTRAF, RP11-405A12.1, PSMB5, ELP6, RPEP1, MEA1, NDUFA8, TMEM126A, MRPL39, RPP21, RP11-214O14.1, SNRPC, GPN3, NDUFA6, TMEM258, RTCB, LDHB, PDCL3, GRPEL1, PAFAH1B2, TIMM23, ZNF485, RP11-468O2.1,
MRPL36, C11orf98, MRPL17, PSMB3, PEMT, ALAS1, MRPL22, GTF2H2C_2, MDH2, NQO1, NUDT5, FARSB, WASF4P, THRAP3, RP11-234B24.6, NHP2P2, ATP5F1B, RIMKLBP1, MRPS28, POMP, ERAL1, HINT1, SSR4, DNAAF8, RBM4,
PFDN1, NDUFV2P1, RPS26P31, MRPS21, TIMM10B, CUTA, UQCC5, DNAJC19P8, PRDX2, AKR1E2, SERF1B, AC006011.4, THAP4, DUS2, PDCL3P3, RP11-760D2.7, CH507-42P11.2, TRIP4, RP11-611O2.2, NOP10, DHPS, PTMAP6, PNKD, SPCS2P4, ATP6V1F,
PCID2, RPL23AP8, RP11-500M8.6, PTTG1, RPL35P4, ABT1, BUD31, RAN, MED28P7, CA5BP1, RP11-195F19.5, POLR2G, ACY1, OCLM, TMEM187, ILF2, PIH1D1, APEX1, ZNF232, NUDT2, HOXA1, RP3-329A5.1, AC009303.3, STOML2, COX6A1,
DRG1, EDA2R, PFN2, TXNP3, XRCC6, SLC25A19, AC009961.5, NDUFAF1, KCTD21, SAP30BP, MRPL10, EFL1P1, CKLF, UQCC2, PHB1, SNRPG, TMEM14B, PSMB7, ARSJ, MFAP3, BTF3P11, NUP93, RP11-511B7.1, EIF1AY, COX4I1,
ATP5MC1, PARK7, UBE2V1, ZMYM1, LSM10, TTLL1, FASTKD5, CCDC51, TMEM205, CTD-2244C20.1, RP11-108B14.4, SYNJ2BP-COX16, RPL17P3, PSMB2, TTC1, CLP1, RP3-348I23.3, TUBB8P7, NFU1, ULBP2, RP11-140L24.3, STT3A, ZDHHC4, EIF2B2, TBL2
